# Penis

Organism: Homo sapiens
Source: Enrichr library Jensen TISSUES
Set type: genes or proteins expressed in a tissue or cell type
Resource: http://tissues.jensenlab.org/

Genes (21):
AR, POU5F1, PDE5A, MMP1, IVL, OR10A3, FGF2, TP53, SEPTIN8, NFX1, EGF, NOS3, SOX2, NOS1, HBA1, KLF4, TGFB1, SRY, RHOA, FLG, SEPTIN6
